Organism: Homo sapiens
Source: Enrichr library Rummagene transcription factors
Set type: gene sets mined from supplementary tables of open-access papers
Resource: https://rummagene.com/

Genes (10):
GATA3, TBP, SIN3A, SRF, JUND, NRF1, EGR1, ZBTB7A, CHD4, FOS

Gene set: PMC7426400-Data Sheet 1.docx-3-ATF2 ATF2
Study: PMC7426400
